Organism: Danio rerio
Source: ZFIN single-gene phenotypes, by affected structure or process
Aspect: zebrafish anatomy

Genes whose perturbation gives this phenotype (1):
- prdm1a (PR domain containing 1a, with ZNF domain): (decreased amount) prdm1a<m805/m805> ZDB-PUB-150212-2

Phenotype: migratory slow muscle precursor cell
Cells that initially are located adjacent to the spinal cord and notochord that migrate from their initial medial position radially through the myotome to the lateral surface of the somites.
Identifier: ZFA:0001373
Synonyms: migratory slow muscle precursor cells
Parent terms: is a anatomical entity; is a cell; part of somite
